Schizophyllum commune H4-8: curated Gene Ontology annotations
Source: UniProt-GOA
Evidence codes: EXP inferred from experiment; ISS sequence or structural similarity

glucan 1,4-alpha-glucosidase activity (molecular function, GO:0004339)
- SCHCODRAFT_57589 (Glucoamylase ARB_02327-1): enables, ISS

signal peptidase activity (molecular function, GO:0009003)
- SEC11 (Signal peptidase complex catalytic subunit SEC11): enables, ISS

cytoplasm (cellular component, GO:0005737)
- velB (Velvet complex subunit B): located in, ISS

endoplasmic reticulum membrane (cellular component, GO:0005789)
- SEC11: located in, ISS

extracellular region (cellular component, GO:0005576)
- SCHCODRAFT_57589: located in, ISS
- SCHCODRAFT_238770 (4-O-methyl-glucuronoyl methylesterase): located in, EXP PMID:16876163
- SC16 (Class I hydrophobin SC16): located in, ISS

nucleus (cellular component, GO:0005634)
- velB: located in, ISS

vacuolar membrane (cellular component, GO:0005774)
- SCHCODRAFT_69280 (Vacuolar membrane protease): located in, ISS
